Disease: mitochondrial complex I deficiency, nuclear type 23
Species: Homo sapiens
Database: GenCC gene-disease validity submissions
Identifier: MONDO:0032627

Genes (1):
- NDUFA12 (NADH:ubiquinone oxidoreductase subunit A12): moderate (autosomal recessive, Ambry Genetics); strong (autosomal recessive, Labcorp Genetics (formerly Invitae)) PMID:21617257 PMID:28454995; definitive (autosomal recessive, G2P) PMID:21617257 PMID:33715266; strong (autosomal recessive, PanelApp Australia) PMID:21617257 PMID:33715266
